Transcription factor: ZBTB20 (zinc finger and BTB domain containing 20)
Species: Homo sapiens
Database: ChEA3, Enrichr query co-occurrence library
Content: the 300 genes that most often appear with the factor in gene lists submitted for enrichment analysis

Co-occurring genes (298):
NFIA, NFIB, LPP, TCF7L2, NCOA3, EGR1, DST, PXDN, ABCA1, DDR2, RORA, LRIG1, TXNIP, MEF2C, BHLHE40, DLEC1, JUN, DUSP12, FOS, PIK3R1, ZFHX3, CTDSP2, FOXP1, NAV2, SYNE1,
ATXN1, TNS1, CELF2, AHNAK, ARID5B, PLPP3, KLF9, UTRN, ZEB2, ZFP36L1, HHAT, SGK1, ABLIM1, NRP1, PRNP, NFIX, TIMP3, CD44, GSN, PTP4A3, TRPS1, TNRC6B, THBS1, SORBS2, MBNL1,
SMARCA2, TGFBR3, DPYSL2, CDKN1A, NFAT5, PSD3, ZBTB16, COLEC11, BTG2, SERPINB8, AURKB, KLF6, VCAN, BCL6, TSC22D1, PLPPR3, MLF2, ITM2C, ANK3, RBMS3, AKAP13, TNS3, VIM, DDIT4, CLU,
TRAF3, PALLD, KLF4, RERE, SPARC, NDRG1, CCND2, LIFR, HOOK2, NR3C1, SORBS1, FN1, CHD6, BTG1, PRKCSH, MEIS2, SPTBN1, SOX4, BACH2, CADM1, SORL1, TGFBR2, MRTFA, IGF1R, PBX1,
KMT2C, MBNL2, HOOK1, PDE4D, MAP1B, LPAR1, ALCAM, AUTS2, SVIL, FOXO1, SELENOP, EPAS1, IGFBP5, PCDHB16, HIPK2, DPYSL3, ANXA1, ADD3, DMD, DHRS3, CRIM1, IL6ST, SETBP1, ID2, NEDD4L,
ZFP36, CALD1, JMJD1C, TEAD1, CHD9, KLHL24, ID3, FGFR1, DCN, RHOB, MACF1, ATF3, RGS2, NBEA, IRS2, NFIC, ITPR2, FAT1, EBF1, ETS1, MYCBP2, SYNE2, RIN2, COL3A1, AKAP12,
PDPK1, PRKCA, TIMP2, FOXN3, NRIP1, SLC4A4, PDE4B, ZMIZ1, MYLK, IGF1, CHD7, COL4A2, ARRDC3, TNIK, EGFR, PIGU, SOX5, HIVEP2, FNDC3B, KCNMA1, COL4A1, FLNB, LIMCH1, DUSP6, MECOM,
TRIO, ANK2, SOX6, TSC22D3, TINAGL1, ZEB1, TRIM2, MTUS1, SOX9, ALDH1A1, ATP1B1, EMP1, KLF12, GBP2, APP, RUNX1, CCN2, PXMP2, DAB2, NCOR2, CCN1, NTRK2, TGFBI, SERPINE2, PLCB1,
PDCD4, HDAC9, ANGPT1, NAV1, ROBO1, JARID2, NR2F2, BBX, CCND1, SESN3, GLIS3, MALAT1, ITGB8, MGLL, SASH1, WSB1, CDK6, ZFP36L2, ITPR1, PLXNA2, IGFBP7, RETREG1, CREBRF, WNK1, TGFB2,
PHLDA1, FYN, PLXDC2, COL1A2, NELL2, CEBPD, MTSS1, ITGA6, FOSL2, CDH2, SEMA5A, SMIM29, FRMD4A, LGALS1, ANKRD12, B2M, PTPRM, C3, FBN1, HECA, MAFB, ANK1, MAST4, EPHA4, FBXO32,
SH3PXD2A, PDE4DIP, FOXO3, FSTL1, HTRA1, LCOR, NR4A1, SSPN, PTEN, LPL, KLF7, PTPRD, CXCL10, TTC28, BMPR2, COL1A1, NREP, SLC38A1, CADPS2, CAV1, ZFHX4, GJA1, CPEB4, NDRG2, NR3C2,
SMAD3, MYO10, MAML2, NR4A2, NFKBIA, GABARAPL1, MSI2, VEGFA, BAZ2B, PRKCE, PMEPA1, LPIN1, SULF2, GNPDA1, PPARGC1A, POLR1G, CAMK2D, PDLIM5, PDK4, VPS13C, ADAMTS1, RUNX1T1, CD9
